Gene set: Imaginal_disc
Species: Homo sapiens
Database: Enrichr library Jensen TISSUES
Set type: genes or proteins expressed in a tissue or cell type
Resource: http://tissues.jensenlab.org/

Genes (28):
- ALPP (alkaline phosphatase, placental)
- ANKRD42 (ankyrin repeat domain 42)
- CBX5 (chromobox 5)
- CIAO2B (cytosolic iron-sulfur assembly component 2B)
- CIAPIN1 (cytokine induced apoptosis inhibitor 1)
- DIS3L2 (DIS3 like 3'-5' exoribonuclease 2)
- DNAJA3 (DnaJ heat shock protein family (Hsp40) member A3)
- EPB41 (erythrocyte membrane protein band 4.1)
- FBXL6 (F-box and leucine rich repeat protein 6)
- G2E3 (G2/M-phase specific E3 ubiquitin protein ligase)
- GTF2H4 (general transcription factor IIH subunit 4)
- H2AZ2 (H2A.Z variant histone 2)
- KLHL25 (kelch like family member 25)
- LGALS4 (galectin 4)
- MLF2 (myeloid leukemia factor 2)
- MRPL55 (mitochondrial ribosomal protein L55)
- NOTCH1 (notch receptor 1)
- NOTUM (notum, palmitoleoyl-protein carboxylesterase)
- NSFL1C (NSFL1 cofactor)
- OSCP1 (organic solute carrier partner 1)
- OSTC (oligosaccharyltransferase complex non-catalytic subunit)
- PAXIP1 (PAX interacting protein 1)
- PHF10 (PHD finger protein 10)
- SAV1 (salvador family WW domain containing protein 1)
- SDHAF4 (succinate dehydrogenase complex assembly factor 4)
- SF3A3 (splicing factor 3a subunit 3)
- VPS25 (vacuolar protein sorting 25 homolog)
- YAP1 (Yes1 associated transcriptional regulator)
